# transient neonatal diabetes mellitus 3

Organism: Rattus norvegicus
Source: Alliance of Genome Resources disease annotations
Evidence codes: IEA electronic annotation

A transient neonatal diabetes mellitus that has material basis in heterozygous mutation in the KCNJ11 gene on chromosome 11p15.

Associated genes (1):
- Kcnj11 (potassium inwardly-rectifying channel, subfamily J, member 11): implicated via orthology, IEA based on KCNJ11 (Hsa)

Identifier: DOID:0061172
Synonyms: TNDM3
Parent terms: is a autosomal dominant disease; is a transient neonatal diabetes mellitus
